ME1
Homo sapiens, miEAA, NPInter mature

microRNAs (25):
- hsa-miR-105-3p
- hsa-miR-130a-3p
- hsa-miR-19a-3p
- hsa-miR-19b-1-5p
- hsa-miR-19b-2-5p
- hsa-miR-200a-3p
- hsa-miR-200b-3p
- hsa-miR-22-3p
- hsa-miR-25-3p
- hsa-miR-301a-3p
- hsa-miR-301b-3p
- hsa-miR-32-3p
- hsa-miR-363-3p
- hsa-miR-367-3p
- hsa-miR-4282
- hsa-miR-500a-3p
- hsa-miR-526b-3p
- hsa-miR-562
- hsa-miR-568
- hsa-miR-579-3p
- hsa-miR-590-3p
- hsa-miR-607
- hsa-miR-889-3p
- hsa-miR-92a-1-5p
- hsa-miR-92b-3p
